Cell type: Progenitor cells, Epithelium
Species: Mus musculus
Database: singleCellBase
Papers: Cell type specific role of lamin B1 in thymus development and its inflammation driven reduction in thymus aging
Tissue: Epithelium

Markers, PMID 30968547 (12):
Cldn3, Cldn4, Enpep, Eya1, Lrrc23, Myl1, Pdpn, Plcb2, Plet1, Pth, Ptn, Tekt1
